# negative regulation of myotube differentiation

Organism: Rattus norvegicus
Source: Gene Ontology annotations
Aspect: biological process
Evidence codes: IDA direct assay; IEA electronic annotation; IMP mutant phenotype; ISO sequence orthology; ISS sequence or structural similarity

Any process that decreases the frequency, rate or extent of myotube differentiation. Myotube differentiation is the process in which a relatively unspecialized cell acquires specialized features of a myotube cell. Myotubes are multinucleated cells that are formed when proliferating myoblasts exit the cell cycle, differentiate and fuse.

Genes annotated directly (8):
- Bdnf (brain-derived neurotrophic factor): involved in, IMP PMID:16723531
- Rpl3l (ribosomal protein L3-like): involved in, IEA; ISO
- Hdac5 (histone deacetylase 5): involved in, IEA; ISO
- Daxx (death-domain associated protein): involved in, IDA PMID:19308989
- Notch1 (notch receptor 1): involved in, IEA; ISO
- Bhlha15 (basic helix-loop-helix family, member a15): involved in, ISS; ISO
- Ccn3 (cellular communication network factor 3): involved in, ISS; ISO
- Csf1r (colony stimulating factor 1 receptor): involved in, IMP PMID:7737360

Genes annotated directly: involved in, ISO (5):
- Xbp1 (X-box binding protein 1)
- Tmem119 (transmembrane protein 119)
- Bhlhe41 (basic helix-loop-helix family, member e41)
- Nkx2-5 (NK2 homeobox 5)
- Hdac4 (histone deacetylase 4)

Genes annotated directly: acts upstream of or within, ISO (4):
- Ankrd2 (ankyrin repeat domain 2)
- Myocd (myocardin)
- Plpp7 (phospholipid phosphatase 7 (inactive))
- Trim72 (tripartite motif containing 72)

Shown not to apply (2):
- Hdac1 (histone deacetylase 1): involved in, ISO
- Hdac3 (histone deacetylase 3): involved in, ISO

Identifier: GO:0010832
Parent terms: is a regulation of myotube differentiation; is a negative regulation of striated muscle cell differentiation
Regulates: negatively regulates myotube differentiation
